Organism: Bos taurus
Source: Gene Ontology annotations
Aspect: molecular function
Evidence codes: IEA electronic annotation

Genes annotated directly (3):
- PGPEP1: enables, IEA
- PGPEP1L: enables, IEA
- TRHDE (thyrotropin releasing hormone degrading enzyme): enables, IEA

GO term: pyroglutamyl-peptidase activity
Catalysis of the release of the N-terminal pyroglutamyl group from a peptide or protein.
Identifier: GO:0016920
Parent terms: is a cysteine-type peptidase activity; is a omega peptidase activity
